Organism: Rattus norvegicus
Source: Rat Genome Database disease ontology annotations
Evidence codes: ISO sequence orthology

Genes annotated directly (1):
- Arcn1 (archain 1 coat protein complex I subunit delta): ISO from OMIM; ISO from ClinVar PMID:25741868; ISO PMID:35300924

Disease: SHORT STATURE-MICROGNATHIA SYNDROME
This disease has core features of intrauterine growth restriction (IUGR): postnatal short stature that is often rhizomelic and micrognathia.
Identifier: DOID:9005682
Synonyms: ARCN1-RELATED CONDITION; Rhizomelic Short Stature with Microcephaly, Micrognathia, and Developmental Delay; SHORT STATURE, RHIZOMELIC, WITH MICROCEPHALY, MICROGNATHIA, AND DEVELOPMENTAL DELAY; SRMMD; SSMG
Parent terms: is a Dwarfism; is a Developmental Disabilities; is a Craniofacial Abnormalities
